GO term: glucuronosyltransferase activity
Species: Homo sapiens
Database: Gene Ontology annotations
Description: Catalysis of the reaction: glucuronate acceptor + UDP-alpha-D-glucuronate = acceptor beta-D-glucuronoside + H+ + UDP.
Identifier: GO:0015020
Parent terms: is a UDP-glycosyltransferase activity; is a hexosyltransferase activity
Child terms with annotated genes: galactosylgalactosylxylosylprotein 3-beta-glucuronosyltransferase activity (3); N-acetylglucosaminyl-proteoglycan 4-beta-glucuronosyltransferase activity (2); N-acetylgalactosaminyl-proteoglycan 3-beta-glucuronosyltransferase activity (4)
Aspect: molecular function
Evidence codes: EXP inferred from experiment; IBA biological aspect of ancestor; IDA direct assay; IEA electronic annotation; IGI genetic interaction; IKR key residues; IMP mutant phenotype; ISS sequence or structural similarity; TAS traceable author statement

Genes annotated directly (28):
- B3GAT3 (beta-1,3-glucuronyltransferase 3): enables, IMP PMID:21763480; IDA PMID:25893793
- B4GAT1 (beta-1,4-glucuronyltransferase 1): enables, IMP PMID:23359570; IDA PMID:25279697; IDA PMID:25279699; IEA; 1 more
- CSGALNACT1 (chondroitin sulfate N-acetylgalactosaminyltransferase 1): enables, IDA PMID:11514575
- EXT1 (exostosin glycosyltransferase 1): enables, IBA
- EXT2 (exostosin glycosyltransferase 2): enables, IDA PMID:12907669; IEA
- EXTL1 (exostosin like glycosyltransferase 1): enables, IBA
- LARGE1 (LARGE xylosyl- and glucuronyltransferase 1): enables, IDA (has input DAG1) PMID:21987822; IDA PMID:22223806; IDA PMID:25279697; IDA PMID:25279699; 3 more
- LARGE2 (LARGE xylosyl- and glucuronyltransferase 2): enables, TAS; ISS; IBA; IEA
- UGT1A1 (UDP glucuronosyltransferase family 1 member A1): enables, EXP PMID:12181437; IDA PMID:15231852; IDA PMID:15472229; IDA PMID:17179145; 17 more
- UGT1A10 (UDP glucuronosyltransferase family 1 member A10): enables, IDA PMID:15231852; IDA PMID:18052087; EXP PMID:18674515; EXP PMID:18719240; 9 more
- UGT1A3 (UDP glucuronosyltransferase family 1 member A3): enables, IDA PMID:17179145; EXP PMID:18004212; IDA PMID:18052087; EXP PMID:18674515; 11 more
- UGT1A4 (UDP glucuronosyltransferase family 1 member A4): enables, IDA PMID:15231852; IDA PMID:17576790; IDA PMID:18177842; IDA PMID:18238858; 7 more
- UGT1A5 (UDP glucuronosyltransferase family 1 member A5): enables, EXP PMID:18674515; IEA
- UGT1A6 (UDP glucuronosyltransferase family 1 member A6): enables, IDA PMID:15231852; IDA PMID:21422672; IDA (has input serotonin) PMID:22579593; TAS; 2 more
- UGT1A7 (UDP glucuronosyltransferase family 1 member A7): enables, EXP PMID:12181437; EXP PMID:15470161; IDA (has input 2-naphthol) PMID:17179145; EXP PMID:18004212; 12 more
- UGT1A8 (UDP glucuronosyltransferase family 1 member A8): enables, EXP PMID:15472229; EXP PMID:16595710; EXP PMID:18004212; IDA PMID:18052087; 11 more
- UGT1A9 (UDP glucuronosyltransferase family 1 member A9): enables, EXP PMID:12181437; IDA PMID:15231852; EXP PMID:15470161; EXP PMID:15472229; 12 more
- UGT2A1 (UDP glucuronosyltransferase family 2 member A1 complex locus): enables, IDA PMID:10359671; EXP PMID:18719240; EXP PMID:19022937; IDA PMID:19858781; 5 more
- UGT2A2 (UDP glucuronosyltransferase family 2 member A2): enables, EXP PMID:18719240; IDA PMID:19858781; IDA (occurs in nasal cavity mucosa; part of xenobiotic metabolic process) PMID:19858781; EXP PMID:23288867; 3 more
- UGT2A3 (UDP glucuronosyltransferase family 2 member A3): enables, IDA PMID:18523138; IDA PMID:19858781; IDA (occurs in liver; part of xenobiotic metabolic process; occurs in small intestine; part of xenobiotic metabolic process) PMID:19858781; IEA; 1 more
- UGT2B10 (UDP glucuronosyltransferase family 2 member B10): enables, IDA PMID:17576790; IDA PMID:18238858; IDA PMID:28803208
- UGT2B11 (UDP glucuronosyltransferase family 2 member B11): enables, IDA PMID:8333863; IDA PMID:9169006; IEA; IBA
- UGT2B15 (UDP glucuronosyltransferase family 2 member B15): enables, EXP PMID:16595710; IDA PMID:18719240; IDA (part of xenobiotic metabolic process) PMID:20056724; IDA PMID:22579593; 6 more
- UGT2B17 (UDP glucuronosyltransferase family 2 member B17): enables, EXP PMID:16595710; IDA PMID:18719240; EXP PMID:19022937; IDA (has input serotonin) PMID:22579593; 5 more
- UGT2B28 (UDP glucuronosyltransferase family 2 member B28): enables, IDA PMID:11300766; IEA; IBA
- UGT2B4 (UDP glucuronosyltransferase family 2 member B4): enables, IDA PMID:18052087; IDA PMID:18719240; IDA (part of xenobiotic metabolic process) PMID:20056724; EXP PMID:23288867; 2 more
- UGT2B7 (UDP glucuronosyltransferase family 2 member B7): enables, EXP PMID:10702251; IDA PMID:15231852; EXP PMID:15470161; EXP PMID:15472229; 16 more
- UGT3A1 (UDP glycosyltransferase family 3 member A1): enables, IDA PMID:22621930; IBA

Shown not to apply (10):
- UGT3A2 (UDP glycosyltransferase family 3 member A2): enables, IDA PMID:21088224
- UGT1A3 : enables, IKR PMID:20610558
- UGT1A1 : enables, IKR PMID:20610558
- UGT1A10 : enables, IKR PMID:20610558
- UGT1A7 : enables, IGI with UGT1A8 PMID:20610558
- UGT2B10 : enables, IDA PMID:8333863
- UGT1A8 : enables, IGI with UGT1A7 PMID:20610558
- UGT1A6 : enables, IKR PMID:20610558
- UGT1A9 : enables, IGI with UGT1A8 PMID:20610558
- UGT1A4 : enables, IKR PMID:20610558

Complexes and other annotated entities (8):
- UDP-glucuronosyltransferase 1A1 complex, UGT1A1-1 variant: enables, IDA PMID:27025983
- UDP-glucuronosyltransferase 1A1 complex, UGT1A1-1-UGT1A1-2 variant: enables, IDA PMID:27025983
- UDP-glucuronosyltransferase 1A1 complex, UGT1A1-1-UGT2B7 variant: enables, IDA PMID:27857056
- UDP-glucuronosyltransferase 1A1 complex, UGT1A1-1-UTG1A9-1 variant: enables, IDA PMID:27857056
- UDP-glucuronosyltransferase 1A1 complex, UGT1A1-2-UGT2B7 variant: enables, IDA PMID:27857056
- UDP-glucuronosyltransferase 1A1 complex, UGT1A1-2-UTG1A9-1 variant: enables, IDA PMID:27857056
- UDP-glucuronosyltransferase 1A1 complex, UGT1A9-UTG2B7 variant: enables, IDA PMID:27857056
- UDP-glucuronosyltransferase 1A9 complex, UGT1A9-1 variant: enables, IDA PMID:27857056

Further genes annotated to more specific terms (6):
CHSY1, B3GAT2, CHPF, CHSY3, B3GAT1, CHPF2
